forelimb phalanx cartilage condensation
Mus musculus, Alliance of Genome Resources curated wild-type expression

Identifier: EMAPA:32658
Parent terms: is a forelimb digit cartilage condensation; part of forelimb digit
Aspect: anatomical structure

Genes expressed here (20):
- Fgfr2 (fibroblast growth factor receptor 2): (TS22, RNA in situ) PMID:1667382
- Col10a1 (collagen, type X, alpha 1): (TS22, RNA in situ) PMID:11850178
- Mir140 (microRNA 140): (TS22, RNA in situ) PMID:16828749
- Nog (noggin): (TS22, RNA in situ) PMID:11850178
- Gli1 (GLI-Kruppel family member GLI1): (TS22, RNA in situ) PMID:11472848
- Hoxa13 (homeobox A13): (TS22, RNA in situ) PMID:11850178
- Hoxd13 (homeobox D13): (TS22, RNA in situ) PMID:11850178
- Trps1 (transcriptional repressor GATA binding 1): (TS22, RNA in situ) PMID:14516672
- Hoxd11 (homeobox D11): (TS22, RNA in situ) PMID:11850178
- Dach1 (dachshund family transcription factor 1): (TS22, RNA in situ) PMID:10502109
- Ofcc1 (orofacial cleft 1 candidate 1): (TS22, RNA in situ) PMID:19766735
- Gli2 (GLI-Kruppel family member GLI2): (TS22, RNA in situ) PMID:11472848
- Igf2 (insulin-like growth factor 2): (TS22, RNA in situ) PMID:9685224
- Fgfr1 (fibroblast growth factor receptor 1): (TS22, RNA in situ) PMID:1667382
- Bmpr1b (bone morphogenetic protein receptor, type 1B): (TS22, RNA in situ) PMID:10631181
- Rspo3 (R-spondin 3): (TS22, RNA in situ) PMID:17035101
- Hoxd12 (homeobox D12): (TS22, RNA in situ) PMID:11850178
- Bmp4 (bone morphogenetic protein 4): (TS22, RNA in situ) PMID:11850178
- Gdf5 (growth differentiation factor 5): (TS22, RNA in situ) PMID:14516672
- Irx1 (Iroquois homeobox 1): (TS22, RNA in situ) PMID:11472848
